TRRAP
Homo sapiens, miEAA, NPInter mature

microRNAs (16):
hsa-miR-548d-3p hsa-miR-181b-3p hsa-miR-542-3p hsa-miR-106b-3p hsa-miR-634 hsa-miR-23a-3p hsa-miR-497-3p hsa-miR-2113 hsa-miR-338-3p hsa-miR-1229-3p hsa-miR-299-3p hsa-miR-193b-3p hsa-miR-371a-3p hsa-miR-760 hsa-miR-185-3p hsa-miR-31-5p
